second (ventral) preoptic domain
Mus musculus (genes given as human orthologs), Harmonizome dataset Allen Brain Atlas Adult Mouse Brain Tissue Gene Expression Profiles

Set type: tissue
Association: gene-tissue associations by differential expression of gene across tissues
Measurement: gene expression by in situ hybridization

High expression (332):
SGCG, GPATCH2, HESX1, OR9A2, P2RX1, TLX2, FRMPD2, GPR87, NTS, CTNNA3, PCDH17, COMMD8, PSMB11, PBX1, DDX19B, METTL1, AVP, TRH, COQ8B, OXT, RBBP6, CCT6B, TBCK, SPATA9, CAV3,
NR2F2, ESR1, ARHGAP4, COL4A4, SCML4, ENO4, IFI44L, PRMT1, PGR, NFKBID, ACTRT2, POLA1, GPC3, LY86, GRIK1, GAL, CALCR, PDZRN4, RPA3, RPN2, ING5, MEST, BLCAP, RPL35, GPR101,
P3H3, ZFP57, RFTN1, GNL3L, ABCB7, FSTL5, ZNF383, ACVRL1, CADM1, STARD3NL, GREB1, RXFP3, TP53BP1, MARCHF7, TMEM190, KRT8, EFNA5, TTLL4, SYT10, GLG1, MIS12, FGD6, FXYD4, SHISA2, DNAJC11,
TCEA2, HEATR1, ARHGAP27, LMO1, GDPD2, CD99L2, CCNJ, FXYD6, UBA1, RNPC3, RPS26, VAX1, MESD, RAB27B, IFIT1B, PCDH8, DNAJA4, ERN1, USP11, ACO1, AP4M1, GABRQ, AHCY, PARP8, OTP,
FAM20B, HDAC6, AMACR, TEX22, RPL23, TFAP2E, PEG10, RNF133, PIERCE2, SDK1, AMY2B, PACC1, CLDN22, TBC1D16, BPIFA1, BRWD1, SFXN1, MAGED1, ANKRD65, RSBN1L, TUBG2, CBX7, SH3YL1, WDPCP, GCLC,
TRPC5, RPS3, SLC25A34, SSBP4, SPINT2, N4BP2L2, NYNRIN, TAC3, NXF1, TXNDC5, BOLL, GEM, CDK5RAP1, PPM1M, KPRP, FAM13C, CRELD2, PDIA2, CNN2, GALR1, RPS21, RPL3L, PNOC, DNAH1, EEF1B2,
DERL2, ABCD1, CASTOR1, GUCA2A, GPR62, PSMB8, SLC13A1, FABP1, CASD1, ERP29, ATXN7L3B, BORCS7, FBXO10, RPL5, TRIM55, CD38, DICER1, PCDH18, ILF3, ARHGAP36, ACY1, NGB, TMEM101, EPPIN, RESP18,
LECT2, ULK3, PODXL2, RPN1, S100PBP, SPINK5, OPRK1, TMEM161B, RHBDD2, BUB3, P2RY6, LOC81691, RPS19, AGPAT1, ZNF483, EPYC, DOCK6, PAFAH1B2, AGPAT5, TMEM215, RBM14, MYG1, SARAF, SLC67A1, N4BP2L1,
GPLD1, MTTP, KCNK16, HAUS4, TOM1, KTI12, EPM2AIP1, FSCN2, CENPM, TXNDC11, GTF2H2, FNDC9, N4BP1, DLK1, CHRNA10, SPEF2, PPP1R14C, ADAMTS18, C14orf180, TMEM183A, GET1, CIRBP, CRIM1, TXNDC2, ODAD4,
RABIF, SSH1, PRMT2, USP24, CMTR1, CREB3L2, NR2C1, PRPSAP1, EPX, GAD2, LRRC40, SENP7, CD247, FCRLA, SH3KBP1, SRSF3, LMBR1, SCG2, CHD1L, DDX39B, JMJD8, NT5C1B, ZMYM3, FBXL4, DONSON,
HSD3B1, CFAP410, MYCBP2, MTNAP1, AFF4, FGF14, NIPAL3, RPS12, CNPY3, ABCB10, CDKN2C, RPS15, NNAT, ESR2, PDIK1L, CD200, CYB561D2, KDM5A, ANKRD39, SCARA5, IL17B, GNB2, RPS7, TOPORS, SETD5,
UGT3A1, TRMT2A, SPCS2, GSX1, CTSK, CENPH, ARL10, SRSF2, ARVCF, NPL, GPR50, BEX1, GABRG1, BMP10, CAMP, UNC5D, CYB561D1, GPX3, NDFIP1, MBL2, TCF3, GALNTL6, VAT1, PRPF3, L3MBTL1,
CLN3, SIGIRR, USP27X, REG4, CD8B, CYP4A22, NIPAL4, SLC6A18, TMEM176A, LPAR6, TMEM209, MANSC1, CWC15, ALPI, ZDBF2, RGS16, VCPKMT, ITIH3, CPLANE1, B3GALNT1, EFCAB9, LHX9, MGAT1, CHORDC1, PCSK1N,
MARCKSL1, MAP6D1, KLHL36, C16orf54, RCN1, DCLRE1B, LRRC36

Low expression (513):
SMC2, ZNF180, HPGD, KANSL1L, RWDD1, SLC34A3, RHOH, ARHGEF37, STAG1, TOMM22, ELP4, MYLK3, NCAPG, FXYD3, PATJ, HEPHL1, ZP3, DUSP13B, MYBPHL, IRAG2, RAB3IP, CDC37, CD164L2, KRT73, MCM2,
SCRN3, MTHFD2L, CEP43, MAN2A1, LRIG2, ADCY1, DNAI2, STRA6, GLT8D2, DDX49, NPHP4, ZNF382, DCAF5, CBX6, PRCP, BHLHE23, OR51T1, AKR1C3, KAZALD1, PPP1R3D, KYAT3, MKKS, TRIM33, CYP2R1, RPS6KA3,
ASAH2, NLRP4, GTPBP1, GPR151, ZFP62, TMEM232, TBC1D12, NOX1, NYAP2, ZFP2, HDAC1, RBM44, OTOP2, RAD52, UEVLD, INHBB, BTBD8, ACTL6A, HKDC1, SHMT2, ZNF559-ZNF177, OR7A17, SCUBE3, STRIP2, BTBD1,
TLR7, PGBDF, SCNN1B, PACRG, TFEC, NDC80, LMOD2, WWP1, INPP4A, CD177, VPS13A, QTMAN, NAALADL2, PRKAA2, SIAH2, ST3GAL6, NADK2, CRY1, SAE1, MARK1, NOTCH1, ENO1, HDAC9, ARHGEF28, KDM4C,
CHCT1, ALOX12B, RGS13, TIGD5, KRT35, TEX26, NDUFA3, GRAMD1B, SHISA4, MED24, PFKFB2, FCER1A, ZMAT3, TMC2, TMEM69, SV2B, PRSS36, ARHGAP10, PPP3CC, ADAMTS17, RASL12, CXCR5, KIAA0825, TAF2, IPO11,
WFDC8, NBEAL2, DESI2, AVPR2, WDR54, CCBE1, PLAA, CAPN1, AP1G2, SCRT2, CDK5RAP2, NTNG2, SMG8, KCNJ3, RPP14, P3H2, MCTS1, KIF1C, GTF2E1, BRSK2, BZW2, TRIM65, SCGB3A1, TFDP2, OR2V2,
GPRC6A, BARX1, SYNDIG1, ZC3H4, NRCAM, ERF, C2orf69, SERF2, CCDC43, TMPRSS11E, UGT1A6, PYGO2, MLXIP, EGLN3, LRP4, KCNJ11, SKP2, KIF20A, OTOP1, NEK1, RAB23, KDM7A, GM2A, ABCC6, SUDS3,
RUVBL1, NUAK2, UCP3, TAF1B, ZCCHC4, OTUD4, CBX8, PACSIN3, FBRSL1, TIPRL, TECRL, ARL8B, LAMTOR3, FOXK2, TSPYL5, TXLNA, COG6, KCNMA1, SKIC8, ADA, POLR3A, SYDE1, FAF1, SMAD1, ZDHHC24,
DTD2, PORCN, DNAAF2, LSMEM1, CEP72, CACNB4, ZSWIM7, TMEM107, SNF8, ZBTB10, EPC2, KCNQ2, NUP133, HS1BP3, EIF3J, MARCHF9, GZMK, ABCB8, WRAP53, TRAK1, C4orf50, BAG5, KLHDC7A, ATG9A, CDS1,
MBD1, PSD4, C11orf87, METTL24, DDX4, QRICH2, ACP3, CFAP221, DAPK3, SYT12, FBXW8, SERPINB2, SLC7A8, INSYN1, IQCK, PDHX, GSPT1, PPIL4, PDE7A, DDX10, WASF3, GPR158, TTC28, NCCRP1, EIF1AY,
GPR12, PFAS, RIMS1, ASAP1, MYRFL, CELSR2, ABHD17A, FOXI1, ZBBX, HILPDA, POLE4, RCOR1, SORT1, PRRG1, PRSS21, PPP2R2A, ZNF326, LEP, SUN3, FAM131B, LATS2, DGLUCY, BRI3, PAQR9, EHMT2,
ZC3H7B, CHCHD7, CLGN, SLC25A37, SPRED2, GTF2A1, AMBP, NPAT, RIPOR3, FRRS1L, MECR, TMEM170A, PTPRC, NPNT, PRPF40B, OGFRL1, PAN2, ZBTB35, BAP1, MAGEB18, REL, CCDC80, RALGPS1, ENY2, POLG,
KPNA2, UNC93A, RHOU, CCDC177, ACBD5, DKC1, RBM39, CCNG2, MIX23, YPEL4, CBLN3, PRX, ABCC8, AFF1, IRAK4, GDF10, DHX16, NCKAP1, RAPGEF2, XPO4, TBC1D9, PLS1, HOXD1, SLC75A1, PSMC3,
C9orf40, MON1A, PPM1H, MANBA, MAPK8, DIO2, TDRD9, MED23, DUOX1, PARG, INTS6L, TNKS2, OR4E2, PABPC1, CLEC4F, KLHL38, CYB5R4, SCUBE1, ZNF212, PSMD5, VAX2, CYP3A7, OR3A3, RFC2, MAEL,
SPATA4, KRT77, MAPK13, TEX30, PRRT3, SMG6, WNT10B, DHX29, NCAPD3, CHRD, SIRPB1, NIM1K, AMPH, NKIRAS1, DHRS4, TMEM45A, RB1CC1, TSPAN12, CBL, BBS1, CRIPT, GDF11, LARP4, NOTUM, GNAL,
FBXL15, IMPA1, WRN, PTK7, IL2RG, GPCPD1, CCDC154, HCFC1R1, SLC4A7, DNAH10, DNA2, C4orf17, THEM4, SOCS2, MLLT6, NMRK2, TEN1, TATDN3, KLF8, FIBCD1, MTPAP, FMO3, RNF217, EFR3A, ABO,
IFFO1, MUCL3, KSR1, PHF21A, KMT5A, ISCA2, LIMS1, UBE2D1, PAXBP1, LRRFIP1, CCR7, PTCD3, KIAA1217, EXOC6B, TTBK1, EXTL1, LARP6, BIN3, AOPEP, TRIM23, COQ9, CRTAM, FOXO1, MYO1E, SIAH1,
RAB34, TRAPPC11, AGTPBP1, RAB5C, CPD, AGPS, TPX2, GFOD1, CLTC, KCNH7, CFL1, PGS1, PCDH9, PMM1, ENDOV, PFKFB1, RTP2, CSTA, IL11RA, TFAP2A, PTPN3, GRB14, ARHGEF2, GNB5, MTCH2,
MED4, BNIP1, TEKT5, CORIN, GUCY1A2, SNAP23, FYCO1, RABEP1, PIGG, PEDS1, KATNB1, RLF, ATP6V1G1, HSD17B1, SCN8A, CEP85, GLRX2, PRADC1, NEURL1B, TBX20, PHF24, TRIM37, TRIM71, SH3PXD2A, HAS3,
UBE2G1, CDC42BPB, CORO2B, GALNT9, SYNDIG1L, TTLL7, RANBP6, NLRP10, USP35, SLC25A40, ZRANB3, FUT2, SELENOI, ANKLE2, COQ8A, NUP54, GRIN2A, ADGRG4, RPGRIP1, ACY3, MAPK10, FOXO4, JAG1, PRPF39, OSGEPL1,
PTAR1, RARB, KHDC4, HEXA, DEXI, RTF2, TCF19, STRBP, TMEM184C, STK3, RALGAPA2, SPICE1, CPEB3
